# SIX2

Organism: Homo sapiens
Source: Harmonizome dataset JASPAR Predicted Human Transcription Factor Targets 2025
Set type: transcription factor
Association: target gene-transcription factor associations predicted using known transcription factor binding site motifs
Measurement: association by computational motif search

SIX homeobox 2. This gene is a member of the vertebrate gene family which encode proteins homologous to the Drosophila 'sine oculis' homeobox protein. The encoded protein is a transcription factor which, like other members of this gene family, may be involved in limb or eye development. [provided by RefSeq, Dec 2008] (NCBI Entrez Gene Database, 10736)

Genes (2500):
H4C15, SLC39A13-AS1, H3C7, SERPINF2, ZNF701, THSD4, MSH4, PMF1-BGLAP, LILRA6, CLCA2, C4BPB, LILRB1, OR2V2, TGFBR2, RGPD3, CRLF2, RNASE3, SPNS1, MORN3, AOC1, PIGV, CDH19, TRPS1, CNTN6, TACR1,
TAAR2, MMP12, NAV3, HERC6, PRAMEF1, CTAGE8, PRAMEF2, CCL20, KRTAP23-1, SERPINB7, FGF13, PROC, JAM2, MSR1, TMC1, EIF5AL1, RAB3GAP1, PIK3C3, STK4, GNAO1, PRDX4, BMPR1A, FOLR2, MS4A1, VEGFD,
ING1, GML, EVI5, CMA1, RGL4, MACC1, IL17F, BSND, TAS2R40, CCR2, OR4A15, DDI2, PARVB, ZBTB35, KRTAP20-4, ARTN, C5AR1, ACTG2, ZNF585A, HLA-DQB2, CT45A8, SGTA, PUF60, OR4F17, SMAD4,
MTMR2, ABHD2, PCDHA5, CDH4, CDPF1, ASB17, PNKD, IL27, UBAP2, SHBG, SGPP2, OR6C3, CDKAL1, MOB4, RNF148, OR6C2, TAAR8, CTAGE15, OR12D1, SLC34A1, SPDYA, PGLYRP3, BUB1B-PAK6, REELD1, SCGB1C2,
BPNT1, BRINP2, MSLN, GABRG2, PAX7, AGTR2, SCARA3, KLK8, TRIAP1, MBD4, GZMA, DYTN, ZNF556, ACRV1, NPRL3, IGSF8, GPR34, KIF20B, CELA2B, ENTHD1, SOSTDC1, SRRM5, ZNF474, ZNF475, RSPRY1,
PSME3IP1, BROX, NAA35, ITPRIPL1, AKR1C1, CA5A, CLCF1, OR2T4, MYL12B, PEX39, HAO1, FMO3, RRH, ZBTB8A, SULT1A3, GTF2IRD2B, SPINT4, OR1R1, PIGU, SUMF2, TRAPPC8, OR52A5, POU5F1B, PSMC5, TGM5,
MOGAT2, AKAP14, TANK, PRAMEF26, TNFAIP2, CDH20, CHRM5, STING1, CC2D1B, OR10G9, MRPL37, MPZ, ZSCAN5C, OR8B3, GCNT1, OR6N1, NSUN3, MIOX, NPL, OR10J1, GUCA1ANB-GUCA1A, ZNF98, CSNK1A1, CSRNP3, OR1D2,
S100G, U2AF1L4, PXMP2, FAM43A, SEPTIN4, PEX26, TAL2, PDE8B, SH3TC1, NAPSA, ABCC2, FGF6, SLC38A7, CHMP4B, CENPS-CORT, NEK10, LRIF1, CNTN3, CDKL1, CHRNA9, TNN, PCDHA10, CDH12, CD300LD, STRIT1,
TEK, SLC1A3, PGK2, ZNF750, DNAJB6, VWA2, TRPA1, FARP1, FGFBP2, F13B, SLC5A12, GBP7, FAM216A, SQOR, OR2H1, ADH7, HRNR, FCRLB, SBF2, TTC12, OR3A3, NUP35, IL37, NUBPL, GHRH,
DDX1, REXO2, CACNA1C, KRTAP2-3, GORAB, TAAR6, ERC2, SLC16A9, VMA21, RPL32, GLMN, UBA7, UGT2B10, GPN1, ZNF451, FZD6, IL18RAP, KRT6A, CA1, LRRC37A3, HEPN1, EVI2B, GNAT2, ATP5PO, NPM2,
GPR107, PCDHGA5, SASH1, SPINK14, ABT1, PSMD14, IL1R1, DNAH9, OR4K1, FAM228A, ID1, KLC3, LGALS3, ZNF280A, INSIG2, RAD17, MBD3L5, ICOS, OR11G2, TGM3, RNASE7, FAM236C, SLC35F3, CHRNA4, OR4Q2,
TRPM7, VEPH1, OR2T10, PMEL, NTNG2, OGFOD2, RPS6KB1, TUBD1, RELA, MRGPRX2, PYHIN1, STRC, MMP7, MORC1, PCSK9, TMC2, TMEM106B, NPB, LIFR, CFAP91, TRIM51, PRSS16, POU1F1, S100B, DPH1,
PSD4, CD207, DDI1, NBEAL1, GATC, CCDC149, CEP192, ZNF101, CNDP1, ILDR1, TOGARAM2, DSE, OR2T5, PAX9, WDR75, TYW1, DCLRE1B, SPATA46, GNG14, SP6, RASSF6, CYP4F22, YIPF7, XIRP2, RBMS3,
PCDHGA1, MREG, ARHGEF38, ZNF134, MAP4K5, ZC2HC1C, RPAIN, KCNH8, KCNK2, CDH17, CD84, LRRN4CL, WNT5A, CHST2, ATP6V1G3, MYF6, RPL26L1, MTHFD1, ABCC3, SPANXN4, OR6C68, CCL3L3, ADIPOR2, EMC1, SCYGR2,
RFPL4B, SULT1B1, CKAP4, DEFB112, AMPD1, BTBD16, IL4, YIPF1, OR5B12, PTK2, ALPK2, KIZ, DNASE2B, RAPGEF4, KLHL7, OR8B2, OSBPL1A, C1QTNF7, RIOX2, POGK, DGAT2L6, WLS, UCP3, OR3A2, PHF19,
H2BC4, MBL2, CARD16, LY86, ARAP1, HMGB1, GPR15, SMOC1, SATL1, SHC4, ARHGEF37, ZNF155, PCDHA12, ASCL3, PELP1, EIF1AY, ARHGAP29, UBE2D2, DHX38, CNGA2, OR1L3, CEACAM7, FAM184A, MLLT11, FAM178B,
RPS4Y1, AP5S1, SCARA5, TAS2R8, DBNDD2, IL9R, SLF2, IMPG1, STEAP2, GDE1, HAX1, TYROBP, SLC19A1, RAG2, BPIFA2, TRIM31, SLC35B3, IL17D, SLN, TBC1D21, UGT2B4, GPRASP1, ASB15, ZNF674, GFRAL,
TECTB, DIDO1, TP53AIP1, ARR3, PXDNL, PRAMEF12, TCEAL6, GOSR2, ITLN2, MAS1L, OR5BS1, WDR13, MC3R, TEKT1, CERCAM, TAF11L12, ADAMTS19, DHRS2, LHFPL1, CCL3, CCR7, OR5B17, GRID2, TAF11L2, TSHB,
SLC28A1, SH3GLB1, TRIM59, GCC1, KLRC4-KLRK1, STX19, MAGEE2, SEC24D, ITGA8, TMEM225, LAMTOR4, CDH15, TTLL3, OPN1SW, MRC1, LYG2, ATP11C, OR13J1, DEFB126, FOXD3, TPD52L3, TMEM181, GRIK5, PRSS58, PRPF38B,
GOLGA6L7, MS4A6A, KRTAP10-11, MATN2, IL10, TAC1, DHFR2, METTL14, TMEM39B, OR51B2, OR2G3, RGS5, UGT1A5, MARCHF2, RPS6KA6, LCE6A, RHOJ, APMAP, PIMREG, XAGE1A, OR2T7, CTSK, SMIM26, CD48, SLC18B1,
OR10J5, ATN1, SSB, SPATS2L, CCDC146, RGS16, BTN3A3, SPANXA2, SMAD3, PTPMT1, OR5I1, FAM24A, MKRN2OS, CAV2, SLC6A7, PLPBP, TEDDM1, RANBP3L, TPRN, CT45A7, COL9A1, IFT81, FAM237B, MUC15, KLHDC1,
C1D, CACNA1A, RPL37, TTC17, CSTPP1, GSTM2, EIF4ENIF1, CSTB, HIGD1B, ATPAF2, AHSP, SPATA4, PLAU, IL23R, BCL2A1, ATXN7, OGFOD1, TESK2, EMP3, SUPT20HL2, AP2B1, NPSR1, RGPD5, OR4C16, HNRNPCL3,
IL17RD, INSL5, H2AC4, DNAJC15, CD200R1, NUP205, XPNPEP1, TRIM44, DPY19L1, H2AB1, H2AB2, BEND2, SULT1A4, KLRF1, TMEM71, SYNDIG1, PIK3IP1, RBBP5, PF4, MTARC2, KRTAP3-2, MUC22, TCEAL4, ZNF324B, DCN,
TRMT6, CFHR4, KPLCE, TECTA, IL17C, ANXA9, TTF2, CFC1, SCN1A, PSENEN, LY6G5C, HOMER2, ELAPOR1, VPS4B, RIPOR2, ABCA13, ZNF709, BCR, FGF20, PCDHA3, CFAP45, IFIT1, CDKN2C, PLEKHG7, SPINK1,
FAM229B, ATXN3L, ABI3, BCAS3, COPS3, FSBP, CTSC, RTP2, OR8B8, CALCB, PARP11, TRIM2, CAPSL, TSNAX, FAM131A, ACE2, ZMYND10, MAP1LC3A, LMOD3, UBE4A, ASDURF, CDH26, ZNF266, STK39, MED7,
PLSCR2, OOSP4B, TMEM35A, KIF2B, SEMG1, ACTN1, BCAS1, NLRP10, SIPA1L1, HINT2, ITGAD, PCDHA2, TRIM75, RAB1B, MAT2B, SNCAIP, FOXO3, LACRT, MMACHC, RGPD1, EFCAB8, ZNF324, LIMD1, OR4A16, GPATCH3,
SLC9C1, LEUTX, LYRM9, SLC22A1, DEFB128, SMOX, DEFA1B, DEFA3, DEFA1, TPSB2, MBOAT4, FURIN, CLEC19A, ANP32D, LRRC52, OCLN, FAM91A1, FGFRL1, ST6GALNAC1, NRIP1, CAPN8, PRAMEF33, SNRPN, TRIM26, PCP4,
PRPH2, ACR, FPGT-TNNI3K, TMEM17, HOXA11, NCAM1, KDM4C, USP17L12, KPTN, H2BW2, LIN9, NEMF, LUM, CDX4, GPR37L1, ABCA10, KLHL38, KRT72, THOC7, URI1, ZNF16, MCM8, ENPP1, PDE4DIP, SENP8,
JAM3, RCN1, RUFY2, GPR141, ADPGK, ANO7, RASGRF1, NEU2, TARP, KRTAP22-1, LSMEM1, NTPCR, UCHL3, WDR26, ALG9, BTBD1, SH3YL1, CACHD1, FGF17, IL1RAP, ARMC3, RNF7, CRYBB2, ANKRD61, TMOD4,
NACA2, OR11A1, CFH, RCAN2, OCM2, ZNF197, TRIM6-TRIM34, P2RY10, GOT1L1, ATP6AP2, HBS1L, RNF26, TBC1D10C, LRRC72, ERBB2, SIRT4, UBXN10, MBNL2, PRMT6, APEX2, TNFSF18, CNGB3, SLC46A3, EVI2A, PELI2,
ZNF233, CENPF, IGFBP5, OOEP, IL33R, IL18R1, CEACAM21, OR52E4, HMMR, TRMU, SLC9A4, TRAM1L1, TMA7B, RLIM, MZB1, MPP4, MX2, SYTL3, AMELX, FSTL1, TMEM63B, AIG1, AIFM1, OR13A1, TCF7L2,
TRIM42, TNS4, MTMR9, PSRC1, NLRP7, HTR3D, LIPC, ZNF417, DRC8, TFEC, MS4A15, FSCN1, HERPUD1, RPL10L, MAGEL2, GUCY1A1, ODF1, ACAP1, GNE, ZNF624, ADGRE1, SF3A3, TOP2A, GARIN2, OR1Q1,
OR9G4, RCBTB1, DNAJC12, OR2T1, PCMTD2, RLF, IRGC, DDX39B, RBX1, TBL1XR1, GPHB5, LDHB, LELP1, POF1B, EQTN, USH2A, CTSS, CD3D, FBF1, RPL23, RBM47, MMP26, CTBP1, CCDC197, TEX10,
SPATA31D1, ADRA1B, OR4D11, ANKRD12, AHCY, XCL1, TOP3A, ASAH2, MUSK, ZNF460, TNNI3, SMIM10, SLC9B2, KRT6B, ADH5, TGM7, IFNL2, ZNF212, MAPRE3, RBCK1, FZR1, CCNY, GSK3A, TRIM23, ZNF260,
FOLR3, SLC34A2, ATP2A3, ZKSCAN8, DRAM1, PINX1, TNFSF13B, SP8, AKAP17A, MCOLN1, AGXT, TAAR1, COLEC11, GPX6, KCNF1, ANKRD31, B4GALNT3, CDK1, EXOC4, OR2J1, PHF14, MLF1, EPX, FBXO38, OR51S1,
AIF1, UGT1A6, SULT1C4, FAM161A, TESPA1, NBPF19, SYTL5, GARNL3, HEMK2, MPZL2, METTL22, TAF11L14, BDKRB1, HMCN1, OR4Q3, ETV6, NXF3, DPPA2, GTF3C3, TMEM185A, ATAD1, CPOX, JCHAIN, WASL-DT, SEMG2,
ABCA6, PCDHGA6, LIPK, OR14K1, SETSIP, ERMP1, DOK4, SERPINB8, VWA3A, NOP53, SERPINF1, KAT7, FCGR2B, FCGR2C, MYOF, SEC11C, SLC14A2, CCN4, PPY, IL11RA, OVOL2, MAP1S, F2RL1, SPACA9, SLC10A5,
KNL1, ZNF587B, LOC101928965, VIT, AASDHPPT, HIPK3, VNN2, ZNF446, LURAP1L, ANK2, ZNG1E, PMFBP1, APOC2, WSB2, SH2D1A, SBDS, LTV1, ARHGAP31, SAA2-SAA4, SAA2, PRAMEF8, SERPINI2, AKAP5, C1QTNF9, DCAF10,
SH3BGRL, GPR82, SGK3, CCDC125, FAM50A, CSTF3, PRAMEF14, PRAMEF13, CHMP5, THAP12, TBC1D8B, TMSB4X, PPP2CB, ISL1, ANTXR1, EOGT, SCGB3A2, KLK2, KRTAP5-10, COL21A1, RNF19A, ZACN, UMAD1, ZNF500, CCDC124,
AP1AR, PALLD, DLGAP5, TAF13, CYP4F12, RNF123, COL6A3, COIL, RAB26, CFAP418, UAP1L1, SRBD1, MMAB, SYT4, ISG20, SSPN, NUTM2G, DMGDH, ARID1B, SETD4, KRT7, UTP3, H1-4, CHIA, GMEB1,
MAP3K13, CYP21A2, MEGF8, LIMK1, USP11, OR2L13, RLBP1, COQ8A, PPP2R2B, RGS3, TNNT1, CLDN10, RPS3A, LGALS14, ESR2, DGCR2, NAGK, LRRC69, PPP1R3A, ASCL4, ZNF267, UQCC4, VIRMA, GSTCD, CLIC5,
SIAH3, STARD10, RFT1, LINC02560, PTGS1, RFPL4AL1, RFPL4A, TC2N, OR8J3, GHR, UBE2A, LIPT1, TSGA10, GZMK, SLC25A2, RAD51B, CTLA4, CFAP221, NFE2, COPZ1, NMBR, VTA1, FMO5, NENF, RWDD2B,
KLKB1, GP5, RDH8, LTB4R2, GPR6, KRTAP10-6, DEFA4, UGT1A1, KRTAP6-3, GASK1B, NR5A2, KLHL3, HEATR4, RPH3A, ARL14EPL, IL4I1, SLC5A2, PRAMEF10, PRAMEF6, BRF2, ANTXR2, OR1A2, OR5AC2, CDV3, CHD1L,
PCDH18, HEPH, AMOTL1, CHRNA10, AK9, OR51E1, MRPL48, SLC36A4, FMN1, PDGFRL, HPRT1, ADAT3, SCAMP4, FRMD1, LRRN4, USH1C, GNA12, DR1, DEK, FSD2, SLC26A4, OR6C75, MIA3, KRTAP19-6, AP2M1,
COX7A2L, LY6S-AS1, SLC25A30, CLEC4E, OR6C65, OR10H5, S100A13, SPRR2E, YIPF3, ADGRA2, TIGD6, STYK1, MEIS1, ENAM, COMMD2, SPADH, MRPL40, TMEM109, DYNC1H1, VN1R5, SPSB4, LRRC74A, ANGEL1, IL1A, MRPL9,
GYS2, MRTO4, ARSH, CEMIP2, NOX1, ACTL10, IL20, LTBR, SMCO1, SLMAP, TDO2, PTN, AAR2, VAX2, DOHH, PYCARD, NUFIP1, GPALPP1, ANGPTL1, PCK1, SLC38A3, ZNF557, MBD3L3, GOLGA6A, ARHGAP24,
SPX, NME2, CDA, DMKN, ADPRM, MOGAT3, SMIM20, B3GALT5, GPRC6A, ZIK1, ITGB7, GIMD1, NPY5R, FKBP3, WDR5, FPR2, GRK3, ZNF711, ASB8, UGT1A4, ADGRF3, USP17L10, KMT2D, MMP2, MEPE,
GPATCH2, GLRA2, LCN12, NFRKB, CFLAR, MESP2, KRTAP22-2, TET2, GIMAP7, TM9SF4, EIF3F, PROSER2, SGO1, HNRNPCL4, USF1, DHX58, ZNF99, AP3M1, HS3ST4, TMEM26, KIF22, FUT3, SLC39A1, TIMM23, ZNF567,
KBTBD8, AMBN, PDHA1, PIP5KL1, NEGR1, SPIN4, TUBA4B, YAE1, DOCK1, POLE2, MICAL2, RASL10A, RNF181, ETS2, PEX12, OR52N4, STX7, EIF4A2, RNF122, KRT23, MIX23, MAGEA1, ASB9, MGAT4A, TLR4,
MED20, CLIC6, BLK, FOXR2, KCNU1, TDRD1, FBXL15, OR10AC1, MFAP4, SH3GL2, SLC51A, ZDHHC19, RAB42, NUDT21, SOX6, OR4C15, USP19, XG, ENPP6, KCTD18, ZNF280C, SPOCK1, RBM11, AMZ2, GAB3,
NKG7, P2RY12, VMO1, TUNAR, UBAP2L, LRRC17, CETN3, THUMPD1, SPIC, MICOS10, CRCT1, TLN1, CREB3L4, CCL8, TMEM25, HEXD, EIF5, FXYD7, PLA2G4A, VILL, OR6C74, L1TD1, SH2D1B, TEX26, ACTR1B,
PLEKHO1, INPP5J, LAX1, ZNF57, CALHM5, TMED6, ZNF140, RPUSD3, GOLGA6L6, GOLGA6L24, GOLGA6L26, CKAP2, TBC1D16, E2F2, NR6A1, MAP2K4, RAD23A, PRAMEF20, CCDC180, FDX1, RBM20, SELENOV, ZNF641, MFSD11, PANX1,
DUSP29, FN3KRP, AQP7, NPIPB7, GRXCR1, PHLDB2, ZNF485, VLDLR, OR5H2, RCE1, FNDC9, DMXL1, GPR151, ZNF705G, MOCOS, PPP6C, TH, GDAP1L1, SPACA5B, KCNG4, CDK7, CASP10, CEP85, ATAT1, ATP5PB,
SLCO1B1, TRIM64C, CD36, ZNF774, LGR6, TNFSF10, EID1, SPTLC1, GPRC5C, CENPW, IFIT1B, MSH3, DHFR, FLT3LG, TM9SF2, GALNT15, GON4L, SEC61A1, MGLL, MYO1A, PLAUR, CAMKK1, TTR, EVC2, BFSP2,
GOLGA6L10, CAAP1, ANKRD22, EIF3K, MAP4K1, AGPAT4, CSTL1, FOXI2, NFKBIZ, CCDC12, GLT6D1, F2RL2, PPP1R14D, OR2T33, MTHFD2L, THRSP, MEOX2, ITM2C, SYT12, DEFB110, MEIOB, QNG1, CEP44, RBM18, MOG,
POMGNT1, OTOG, TENM2, STAT4, TNFSF11, SAMD9L, CD27, KRTAP3-1, OR1S2, CNTLN, PMPCB, KCNS1, CLN5, RND2, VAT1, MAP1LC3C, AOC2, SPICP3, GPR52, SEC14L2, RUNX1, SNRPE, GPR88, FTHL17, AIF1L,
OR14L1, DQX1, SLC35A5, SCAF8, DMAC1, PLPPR2, NME5, SAMD9, C1QTNF6, CAP1, ZNF705A, LEFTY1, CADPS2, GLIPR1L2, NUBP2, FIBIN, SRGN, BPTF, CCDC198, PLGLB1, COQ3, DPH5, CCNYL1B, LCE1D, RPA3,
COX15, SENP5, KLHL8, ZNF207, DEFB107B, SLCO6A1, ZP4, KNOP1, FTO, DNAJB13, KLHL9, MRPS6, MAGEB5, SYNGAP1, ERICH3, UBL4B, UNC5B, LAIR1, KRTAP12-1, RNASEH2A, SLFN12L, RIPOR1, CREBRF, CLEC1B, SCML1,
MPP7, CCNB1IP1, AQP9, TTC34, MPG, OR11H4, ENO2, LIF, SLC6A14, MAPK8IP3, EPHA3, SNRPA, PAQR5, BCLAF1, PTPRC, MAGEB6, CYP2C9, KRT32, GNGT2, ZNF80, WTAP, TRARG1, TOMM34, ITGB2, SPRR1A,
HPCAL1, OLAH, LYPD6, PGCKA1, AIFM3, HESX1, HHLA1, APPL1, CTBP2, CFAP65, SPPL2A, TOPORS, TMEM52B, SHOC2, OAZ2, GRAMD1B, ANKK1, CCDC18, AK8, ECD, CCL4L2, AMDHD1, CCDC38, MAGEB1, AGXT2,
C4B, SLC23A1, C4A, TBCEL, LINC02854, UST, ARMC10, OR10A6, RUSF1, CCT3, PAFAH2, TNKS2, MS4A8, PHGDH, PCDH12, FBXO22, RXFP3, NOD2, RRM2, GLB1L3, LRRC70, IFITM10, ARHGAP8, SPEG, GINS2,
LGI4, SLC2A11, RHEX, FGF10, MSI2, KRTAP10-4, ASNS, OR51L1, STOML3, OR2A42, KHDC1L, FAM149B1, RALYL, UPK2, PRIMPOL, ERCC6L2, OLIG2, DRICH1, LLPH, ZNF583, SLC35F4, CRTAM, CNGA3, RNF128, POLDIP2,
VMA12, CPHXL, CSDE1, ANG, PCDHA11, NRBF2, PSMC4, TTC32, OLA1, ESF1, NDUFA1, RNF113A, OSCP1, ANO3, C5, LRP10, ACAD11, ALKBH6, CCSER1, TGFBI, OR1C1, HNRNPK, BEST4, GTF2H4, OR4C45,
PTPN3, PALM2AKAP2, WDR83OS, HDAC2, TMEM145, GCFC2, GIT2, EIF1B, PRB2, SMIM9, SSU72L6, PRAMEF5, WFDC3, DNTTIP1, DNAJB14, HIPK1, GID4, LNX1, WWC1, VSTM2B, EPPK1, POLR2K, MC2R, ZSWIM3, CXCL10,
BCHE, LAMP5, TTC23L, DLAT, FKBP4, PHF3, ZNF24, TINAGL1, RAB9B, PPDPFL, FLYWCH1, SPANXN1, ZNF626, MYBPC1, HS1BP3, ABCB11, KCNJ15, PTH1R, TRIM48, DNAJB5, ZNF547, LUZP4, RABGAP1, GIMAP5, SHISA4,
TSC22D2, RPL41, WFDC13, RAB33B, CCL5, TPCN1, DRC10, ZNF654, ARL13A, DSCAM, CYBRD1, IPCEF1, GRAP, ODAM, MMP9, RAD51AP2, CHST15, NMS, OPRM1, LOC102724560, TM4SF18, YPEL4, CYP26C1, HNRNPCL1, SFR1,
TPM1, ARMC1, MBD6, PDCD2L, GPR174, FLAD1, ATPAF1, DCLK1, RNASE9, BLNK, MYLK3, PGAP2, DDIT4L, SLC7A13, ANKRD17, KCTD11, OR8J2, KRTAP10-8, UBLCP1, FRMD4A, FAF1, WBP2, OPN1MW3, PRC1, RLIG1,
TAS2R20, OR6A2, ZBTB38, NIFK, SND1, ZBTB9, TMEM126A, FOXB1, BCKDHB, OR5T3, CRHBP, FAT2, AKR1B15, TSPO2, RTF2, GJB6, MPHOSPH6, CCSER2, OR2C3, OPN1LW, GTF2A1, OR5C1, GPAT2, ZNF395, GUCY2C,
CMTM1, ZCCHC13, TMEM64, REG4, PHKA2, TMEM8B, PPP1R16B, RNF168, SERPINC1, ACKR4, FAM47B, OR2D3, TEX53, HLA-E, CYSTM1, LGALS9C, SLC39A3, HPS3, UBQLN2, LASP1, TNS1-AS1, RABGGTB, SLC29A2, OR9A2, CLPSL1,
SACK1C, S100Z, KRT35, TSPAN1, MMP19, PPIP5K2, GIN1, AGO4, LTF, C2CD5, RPAP2, CRYBA1, DPP3, PLK1, KRTAP4-9, RNF167, ADAM29, GLRA3, RNPEPL1, ZNF263, FAM236A, ITGA9, OR1L1, CFI, CLEC2D,
CPE, LGALS12, MUC20, MNMIP1, OR5D3, SERPINB1, PPFIA4, SLC25A17, IFNK, ESD, ABHD12B, IGIP, IDS, RBM22, EGFL8, CAV3, PPIL2, OR5D14, GABRA2, PAPPA2, C1QB, PDE6B, RSL24D1, STATH, CCNB1,
ECSCR, TULP2, CD163L1, GNB5, SYN3, ARSI, LPA, FANCG, AK1, IL15, KCMF1, ZNF473, MAGOHB, CCNDBP1, SLC9C2, RSPH10B2, USP17L30, USP17L21, USP17L28, USP17L23, USP17L1, USP17L5, USP17L4, USP17L29, USP17L26,
USP17L27, USP17L24, USP17L25, USP17L19, USP17L17, USP17L15, USP17L13, USP17L18, TAF1, IFNA6, PCDHGC5, VWA7, SNCG, STN1, FDCSP, RTL9, RNF133, TFAP2E, ZNF517, SPMIP3, SPANXB1, GRN, TMEM273, C8B, MYL1,
OR10J4, RAX, CD33, OR56A5, MAGEA11, DEUP1, H3-3A, SLC5A3, TCHHL1, SLC11A1, CASP2, TNMD, KRT10, RGPD2, HMGXB3, WDR76, MFAP1, DECR1, NIPAL1, INCENP, CASP5, PTPRR, KAT14, SARM1, KLHL42,
MANSC4, RND1, ABHD17C, HIVEP2, MRPL50, NPHP1, UMOD, CYP4F11, CFAP276, PIR, BRDT, MPIG6B, ALAS2, IL3, VSIG2, DDX24, IFI27L1, GLCCI1, FAM209A, SEC11A, TM4SF4, UGT2B11, P2RX2, RNF222, NKAIN3,
SUPT6H, ACSM2A, DPEP2, ACTL8, HDX, VNN1, OR56B1, MBD3L4, SPEM3, MYO1H, RAB39B, SLC9A3, LEP, CD69, SMIM40, TOMM40, GMNC, UNC13A, BTBD2, PDHB, PIK3C2G, OR51G1, UBE2U, PATE3, LRRK2,
APOA2, TMPRSS11B, KHNYN, FAM217A, WHAMM, LACTB, TNFRSF13B, POU2AF3, IRF6, CCDC27, LDAF1, C1QTNF8, BPGM, C2CD4A, SLC22A24, OR5K3, TTC21B, OR2A7, SIRT2, ATF4, MOBP, PIN4, GAL3ST1, CLEC3A, SCYGR5,
AKAP8L, SCRN2, FGF1, RCOR2, RGS8, OR8I2, FCRL1, ZNF322, CT45A10, DYNLL2, CDH5, BCL11A, RUSC1, ZNF35, ZNF782, P2RX6, DAAM2, BZW1, LRCOL1, TSTD1, PTRH2, EEF1D, BPIFC, DCAF8, UTP11,
PLEKHG1, CABS1, TBC1D1, ABCB1, OR6P1, GABRA3, SEMA3F, PCDHB9, METTL6, OR5T2, TRIM51G, FBXO15, RBKS, LCE4A, UBE2NL, SLC22A25, MS4A4E, DMTF1, RTL1, BCAT2, METTL5, GARIN5B, CCM2, PRR13, PLBD1,
KRT71, PRMT2, RNF185, LSG1, SRY, HIGD1C, TYR, NBPF12, NPNT, TCP11X1, ETS1, TSLIG3B, FZD9, SMIM11, EPHX4, POLG2, GALK1, IBTK, HELQ, ANKRD36C, TRIQK, EPHB1, PCDHB12, KBTBD11, INVS,
OTOR, UNC93A, OR7D2, KRTAP25-1, HSD3B2, WASH8P, FAHD2B, TLR10, FKBP8, DSG3, MKNK1, MOB3C, ZFP69B, HEYL, LPAR3, PLPPR3, TNFRSF19, SIGLEC8, CSN1S1, CFHR3, POSTN, GEN1, CHMP2B, ZFP30, PCNP,
SLC7A8, OR2A5, LRRC40, CECR2, NDRG4, POGLUT3, MCOLN2, DYSF, H1-1, MORN2, DHX57, EPDR1, CETN1, OR10H2, CCDC30, SLC25A20, BPIFB1, ZNF30, ODAD1, HBB, RPL3L, ZNF362, MNAT1, ARHGEF28, KCTD2,
ARSK, SKIC3, ITLN1, RHAG, NDUFC2, MSANTD1, PRB3, NUDT10, SENP1, ANKRD37, RNF138, ZRANB3, PDAP1, BUD31, RP1L1, IFRD1, SLC22A4, CCDC163, SDR39U1, PCDHB2, CFAP107, OR10A3, PABIR3, DPPA4, PCDHGA9,
POT1, CYRIB, FATE1, CMC4, BRCC3, ZDHHC24, TBC1D3G, DUT-AS1, IL1B, DOK1, GARIN4, KCNRG, ZNF385D, UNC50, COA5, DDX43, USP54, CUBN, ELF3, POU2F3, SESN3, WNT3, WNT9B, ZNF831, PLEKHM2,
LILRB5, RCAN1, KIN, ATP5F1C, TRIM24, FFAR3, ZNF382, RBMXL3, PKN2, LCE3A, ZNF609, SSR3, NHLH2, PAPOLG, MRPL33, OR4E1, TAS2R9, CNTRL, CNTF, SPATA31D4, SPATA31D3, POLE4, THUMPD2, GRIK4, DUSP10,
LDHD, LRCH2, PCDHA6, TMEM63C, SPATA31G1, MINDY4B, EED, OR2B6, PCNT, ZNF761, ACY3, SLC44A5, THRA, PADI6, AGR3, FANCD2OS, FCGBP, SMCR8, OR4D6, GLYATL3, SLC19A3, FAM236B, NUDCD2, TF, DNAJC8,
SERTM2, FILIP1, OR52E6, DYNLRB1, SLC25A21, DYNLT1, LRRC66, SLC4A2, GARIN6, DIRAS3, COLEC12, GSTO1, MYADML2, PRH2, OR10H4, SORBS2, CCNB3, CYP17A1, RAD52, CCDC24, SPATA25, STK26, CLTB, AKNAD1, GRB7,
COMMD6, OMP, SNX12, EXOC3L2, CTNNBL1, PRKAR1A, OAZ3, TBL1X, EPGN, KANSL3, INHBA, FER1L5, CCDC97, ACOT13, TDP2, OR52E2, MAST2, JADE2, TAS1R1, RXRG, VWC2, MSTN, ADGB, TMEM156, ALDH1L1,
NAALAD2, PNPT1, ADAMTS15, DUSP22, HADHA, CHD9NB, CRIPTO3, AAAS, TRIM15, ACER1, KIR3DL3, STEEP1, MUCL1, PCNX4, CYSLTR1, TSR2, OR1J2, OR13H1, CTSH, KCNJ5, RFC3, FAM13B, RPSA, LHFPL7, RALA,
OR8K5, DRP2, PSG8, SLAMF7, A4GNT, TMEM165, DACT1, PFDN1, CASP14, DNASE1L3, SPATA9, ZCCHC7, CD2AP, GMNN, RRAD, S100A9, OXTR, OR6C6, TERB2, THAP5, PNPLA8, KRT6C, SELE, IL7, NMT1,
VASH1, HPX, TMEM139, HEXA, DEF8, S100P, PDLIM2, ACCS, TDRD5, TGIF2LY, TGIF2LX, PCDHA4, ZNF507, MS4A4A, EDC3, CIB4, GOLGA8A, RERG, ARHGAP44, HKDC1, RPL14, STON1-GTF2A1L, YWHAQ, ETFRF1, DNAI7,
NAMPT, LGMN, KDM3A, NOTCH2, FAM9B, ST8SIA2, AGFG2, RALB, YEATS4, COBLL1, SGMS2, UTP14A, C1R, KRABD2, MAPRE2, PHACTR1, RIPK2, TSPY10, KCNK1, PRR20E, KIAA0408, MAGED1, SCHIP1, APOF, TMEM138,
NPFFR2, ICAM3, FUT2, PCDHGB4, SCML4, ACSF3, NSG1, APCS, TBX19, SPZ1, ANXA10, GLYATL1B, PSMD9, PRXL2A, TMEM68, ZNF665, SLC16A4, IFNA7, GPC5, PPP1R2, ANKRD26, CABLES2, VAC14, CDC73, LIMCH1,
ZC3H15, UCK2, P2RY14, RXFP1, HOXA10, HOXA10-HOXA9, CPA4, ARHGEF33, OR4K14, MRGPRX1, CCL1, LTN1, OR2I1, SIDT1, IL19, VSIG10L, SAFB2, CSRNP2, CAVIN2, MTRFR, MYPN, TBCA, EDDM3A, IGF1, PSMA7,
RHBDL3, VPREB3, EYS, PTPRQ, IARS2, POLR3C, VPS72, PPIF, ADGRG3, STX4, ZNF185, TAS2R3, BZW2, CRY2, FXR1, NQO1, ERBIN, IFNA21, HTRA4, ZNF114, TMEM54, VSIG1, NCK2, KLHL32, IQCF6,
MFSD2B, FER1L6, EFEMP1, PADI1, MMP1, EXOSC8, KLK13, DEFB114, ZSWIM5, MICAL1, KL, VIM, SDAD1, CDCP2, GOLGA2, EP300, SNRNP48, SLC25A46, HSPA4L, LRG1, TBXA2R, TMPRSS5, EIF2S1, COL15A1, CADPS,
PCGF5, HLA-DRB1, ZNF559-ZNF177, SCAND3, APOH, CACNA1F, HSP90B1, MOSPD3, RBM34, OR1B1, PCDHGA3, VPS53, MMP8, WDR88, RFX2, APPBP2, SEMA6D, C5AR2, APOL6, DYNLT4, RASSF10, OR10H3, BNIPL, DOK7, SPMIP2,
DCTN3, KCNK7, PCDHB7, SMIM46, MYMK, TMEM53, GYG1, CMTM6, GOLGA7, SAMD8, EFCAB5, CENPI, BHMT, DSCC1, FGF23, OCIAD1, CPNE8, NSA2, MOCS1, DIAPH2, SLC26A2, SLFN11, GHITM, BAG3, RFC5,
CYP4F3, PRPF39, NPIPA6, TAS2R30, SOCS2, SHROOM1, OR11H6, MTARC1, GRAMD1C, INSIG1, MYOG, CD109, FRZB, CTNNA2, HJV, CST5, AZIN1, PLEKHM1, CHRNB3, CAMK4, KDM6B, RPSA2, DCLRE1C, EPS15, TMEM61,
PLXNB1, NR1H2, CRBN, DSC3, KCNE2, SLC25A26, TMEM144, RTN4, SLC39A8, PRCC, CA4, UTS2B, CNMD, ZCCHC8, PZP, ARRDC4, LANCL3, TMEM161A, ADAT1, CD4, TBC1D19, JMY, ELOVL3, CTRB1, TMLHE

Link: https://ncbi.nlm.nih.gov/gene/10736
